Gene-disease associations from all sources, text mining included, DisGeNET
Organism: Homo sapiens

heart overload: ST13, STIP1, PHF8, HOPX
hepatitis cryptogenic: KRT8
hepatitis immune: GSTT1, HPGDS, HCAR1, HAMP
hereditary Wilms tumor: ALK, PPP2R1A, WT4, PHOX2B, CTR9
hereditary anemia: HBA1, HBA2, CDA, G6PD
hereditary breast/ovarian cancer - BRCA1: BRCA2
hereditary gastrointestinal stromal tumor: KIT, PDGFRA
heroin withdrawal: P2RX3, SLC6A3, P2RX2
herpetic neuralgia: TNF
high renin hypertension: ALB, CYP11B2, REN
high-grade salivary gland carcinoma: CD274
high-grade salivary gland mucoepidermoid carcinoma: BPIFA1
hip infection: SMUG1
hip pain chronic: ACR
homicidal: TPH1
hormone related neoplasm/cancer: CGA
hydatids: CTSL
hypertension complicated: REN, HMOX1, SERPINA5, VEGFA, MIR21
hyperthyroid cardiac disease: ATP2C1
hypoventilation syndrome: PHOX2B
idiopathic diabetes (mellitus): IGF2, NEUROD1
immunoglobulin G index: IGHA1
inborn aminoaciduria: SLC7A7
incomplete anencephaly, hemicrania: THAS, TRIM36
increased risk of pancreatic cancer: BRCA1, BRCA2, KRAS, CHEK2, PALB2
infection as a complication: FUT1
internal lesion: CPA1
intestinal adenocarcinoma of the stomach: EGFR, ERBB2, MIR95, MIR665
intestinal angiodysplasia: VWF
iron loading anemia: IL1B, TNF
irregular bleeding: IL15, BRD2, VEGFA
ischemic attack: ZC3H12A, PDIK1L
islet cell gastrinoma: GAST, MEN1, SST, GHS
knee pain chronic: ACR
laminitis: SLC26A2, EGF, FGF12, SPINK5
lip and oral cavity squamous cell carcinoma: CCL2
lipoprotein disorder: APOC3, CDC42, LDLR
liver disease parenchymal: DLAT
liver scarring: SERPINA1, KLRG1
locally advanced squamous cell carcinoma of the skin: PDCD1, TNF, CD274, PDCD1LG2
